GO term: telomeric loop disassembly
Species: Arabidopsis thaliana
Database: Gene Ontology annotations
Description: The telomere maintenance process in which telomeric loops are disassembled to permit efficient telomere replication.
Identifier: GO:0090657
Synonyms: T loop disassembly; t-loop disassembly
Parent terms: is a telomere maintenance
Aspect: biological process
Evidence codes: IBA biological aspect of ancestor

Genes annotated directly (1):
- AT1G79950 (RAD3-like DNA-binding helicase protein): involved in, IBA
